GO0019788 nedd8 ligase activity
Homo sapiens, miEAA, miRWalk GO mature

microRNAs (8):
- hsa-miR-129-2-3p
- hsa-miR-331-3p
- hsa-let-7b-5p
- hsa-miR-92a-3p
- hsa-miR-615-3p
- hsa-miR-93-5p
- hsa-miR-129-5p
- hsa-miR-335-5p
